Organism: Mus musculus
Source: miEAA, miRWalk GO mature

microRNAs (8):
- mmu-miR-149-5p
- mmu-miR-758-3p
- mmu-miR-24-3p
- mmu-miR-9-5p
- mmu-miR-324-3p
- mmu-miR-17-5p
- mmu-miR-297a-5p
- mmu-miR-362-5p

microRNA set: GO0016125 sterol metabolic process
